Abnormal immunoglobulin level
Homo sapiens, DisGeNET, all sources

UMLS: C1855755
Class: Finding

Score 0.3 or more (1):
- SLC5A6 (solute carrier family 5 member 6)

Score 0.1 to 0.3 (5):
- CD28 (CD28 molecule)
- CTLA4 (cytotoxic T-lymphocyte associated protein 4)
- IGKC (immunoglobulin kappa constant)
- TNFRSF1B (TNF receptor superfamily member 1B)
- SMARCAL1 (SNF2 related chromatin remodeling annealing helicase 1)
